GOBP_AUTOPHAGOSOME_LYSOSOME_FUSION
Mus musculus, MSigDB 2026.2.Mm, GO biological process

autophagosome-lysosome fusion

Exact source: GO:0061909

Members (26):
- Arl8b (ADP-ribosylation factor-like 8B)
- Atp13a2 (ATPase type 13A2)
- C9orf72 (C9orf72, member of C9orf72-SMCR8 complex)
- Cln3 (CLN3 lysosomal/endosomal transmembrane protein, battenin)
- Diaph3 (diaphanous related formin 3)
- Epg5 (ectopic P-granules 5 autophagy tethering factor)
- Lmx1b (LIM homeobox transcription factor 1 beta)
- Pip4k2a (phosphatidylinositol-5-phosphate 4-kinase, type II, alpha)
- Pip4k2b (phosphatidylinositol-5-phosphate 4-kinase, type II, beta)
- Pip4k2c (phosphatidylinositol-5-phosphate 4-kinase, type II, gamma)
- Plekhm1 (pleckstrin homology and RUN domain containing M1)
- Plekhm2 (pleckstrin homology and RUN domain containing M2)
- Rab2a (RAB2A, member RAS oncogene family)
- Rab39
- Rubcnl (RUN and cysteine rich domain containing beclin 1 interacting protein like)
- Stx17 (syntaxin 17)
- Tom1 (target of myb1 trafficking protein)
- Vps11 (VPS11, CORVET/HOPS core subunit)
- Vps16 (VSP16 CORVET/HOPS core subunit)
- Vps18 (VPS18 CORVET/HOPS core subunit)
- Vps33a (VPS33A CORVET/HOPS core subunit)
- Vps39 (VPS39 HOPS complex subunit)
- Vps41 (VPS41 HOPS complex subunit)
- Ykt6 (YKT6 v-SNARE homolog (S. cerevisiae))
- Znrf1 (zinc and ring finger 1)
- Znrf2 (zinc and ring finger 2)
